Organism: Homo sapiens
Source: miEAA, miRTarBase mature

microRNAs (17):
- hsa-miR-130b-5p
- hsa-miR-147a
- hsa-miR-190a-3p
- hsa-miR-223-5p
- hsa-miR-297
- hsa-miR-3924
- hsa-miR-4666b
- hsa-miR-4753-3p
- hsa-miR-5010-3p
- hsa-miR-5011-5p
- hsa-miR-511-3p
- hsa-miR-567
- hsa-miR-586
- hsa-miR-675-3p
- hsa-miR-6818-5p
- hsa-miR-6844
- hsa-miR-6867-5p

microRNA set: PLP1
